# PMC9538974-JCB 202111137 TableS3.xlsx-AD16 EX527 Up Genes GO BP-Unnamed 75

Organism: Homo sapiens
Source: Enrichr library Rummagene signatures
Set type: gene sets mined from supplementary tables of open-access papers
Resource: https://rummagene.com/

Labelled up (20):
ABR ACSL3 APBA1 ATP6V0A1 EGR1 GLI3 GNAO1 GPNMB KDR LAMB2 MAP4K4 MET NCOR1 NFASC PIP5K1C PLXNA1 RAP2B SIPA1 WDR1 WDR81

Study: PMC9538974
